# SEC18

Organism: Saccharomyces cerevisiae
Source: YeastEnrichr library PPI Hubs BioGRID 2018
Set type: interaction partners of the named gene

Genes (68):
- ATG12 (Atg12p)
- ATG23 (Atg23p)
- ATG9 (autophagy protein ATG9)
- BEM1 (phosphatidylinositol-3-phosphate-binding protein BEM1)
- BET1 (Bet1p)
- BOS1 (Bos1p)
- BUD32 (serine/threonine protein kinase BUD32)
- CAF40 (CCR4-NOT core subunit CAF40)
- CMR1 (Cmr1p)
- ECM29 (Ecm29p)
- ESP1 (separase)
- GCD7 (translation initiation factor eIF2B subunit beta)
- GCN5 (histone acetyltransferase GCN5)
- HHT1 (histone H3)
- HHT2 (histone H3)
- HSP104 (chaperone ATPase HSP104)
- HTA1 (histone H2A)
- HTA2 (histone H2A)
- HTB1 (histone H2B)
- HTB2 (histone H2B)
- MAD2 (spindle checkpoint protein MAD2)
- MET30 (ubiquitin-binding SDF ubiquitin ligase complex subunit MET30)
- MUK1 (guanine nucleotide exchange factor MUK1)
- NAB2 (mRNA-binding protein NAB2)
- NFI1 (SUMO ligase NFI1)
- PBI2 (Pbi2p)
- PEP12 (SNAP receptor PEP12)
- PMP1 (proteolipid ATPase)
- RPN1 (proteasome regulatory particle base subunit RPN1)
- RPN10 (proteasome regulatory particle base subunit RPN10)
- RPN11 (proteasome regulatory particle lid subunit RPN11)
- RPN12 (proteasome regulatory particle lid subunit RPN12)
- RPN13 (proteasome regulatory particle lid subunit RPN13)
- RPN2 (proteasome regulatory particle base subunit RPN2)
- RPN3 (proteasome regulatory particle lid subunit RPN3)
- RPN5 (proteasome regulatory particle lid subunit RPN5)
- RPN6 (proteasome regulatory particle lid subunit RPN6)
- RPN7 (proteasome regulatory particle lid subunit RPN7)
- RPN8 (proteasome regulatory particle lid subunit RPN8)
- RPN9 (proteasome regulatory particle lid subunit RPN9)
- RPT1 (proteasome regulatory particle base subunit RPT1)
- RPT2 (proteasome regulatory particle base subunit RPT2)
- RPT4 (proteasome regulatory particle base subunit RPT4)
- RVB1 (RuvB family ATP-dependent DNA helicase pontin)
- SBP1 (Sbp1p)
- SEC17 (alpha-soluble NSF attachment protein SEC17)
- SEC18 (AAA family ATPase SEC18)
- SEC22 (SNAP receptor SEC22)
- SEC24 (COPII subunit SEC24)
- SEC27 (coatomer subunit beta')
- SED5 (t-SNARE syntaxin)
- SEM1 (proteasome regulatory particle lid subunit SEM1)
- SNC1 (SNAP receptor SNC1)
- SPT10 (Spt10p)
- SPT21 (Spt21p)
- SPT7 (SAGA histone acetyltransferase complex subunit SPT7)
- SRP1 (karyopherin alpha)
- SSB2 (Hsp70 family ATPase SSB2)
- TAE1 (N-terminal protein methyltransferase)
- TOM1 (E3 ubiquitin-protein ligase TOM1)
- TRX1 (thioredoxin TRX1)
- TRX2 (thioredoxin TRX2)
- UBC
- UBC9 (E2 SUMO-conjugating protein UBC9)
- VAM3 (SNAP receptor VAM3)
- VPS30 (beclin 1)
- VPS34 (phosphatidylinositol 3-kinase VPS34)
- YKT6 (palmitoyltransferase YKT6)
